asymmetric, glutamatergic, excitatory synapse
Rattus norvegicus, Gene Ontology annotations

A neuron to neuron synapse with a postsynaptic density, that uses glutamate as a neurotransmitter and whose activity results in excitatory postsynaptic potentials.

Identifier: GO:0098985
Parent terms: is a asymmetric synapse; is a excitatory synapse; is a glutamatergic synapse
Child terms with annotated genes: cerebellar granule cell to Purkinje cell synapse (7); cerebellar climbing fiber to Purkinje cell synapse (11)
Aspect: cellular component
Evidence codes: IEA electronic annotation; ISO sequence orthology

Genes annotated directly (2):
- Shisa6 (shisa family member 6): located in, IEA; ISO
- Shisa7 (shisa family member 7): located in, ISO

Shown not to apply (1):
- Shisa7 : located in, ISO

Further genes annotated to more specific terms (18):
- Adgrb3 (adhesion G protein-coupled receptor B3)
- C1ql1 (complement C1q like 1)
- C1ql2 (complement C1q like 2)
- Chd4 (chromodomain helicase DNA binding protein 4)
- Cntnap2 (contactin associated protein 2)
- Elavl2 (ELAV like RNA binding protein 2)
- Grid2ip (Grid2 interacting protein)
- Grm4 (glutamate metabotropic receptor 4)
- Grn (granulin precursor)
- Itgb1 (integrin subunit beta 1)
- Mgll (monoglyceride lipase)
- Ogt (O-linked N-acetylglucosamine (GlcNAc) transferase)
- Plxna4 (plexin A4)
- Plxnc1 (plexin C1)
- Sema3a (semaphorin 3A)
- Sort1 (sortilin 1)
- Tmem240 (transmembrane protein 240)
- Ywhah (tyrosine 3-monooxygenase/tryptophan 5-monooxygenase activation protein, eta)
